Chronic pancreatitis
Homo sapiens, Human Phenotype Ontology gene annotations

A chronic form of pancreatitis.

Identifier: HP:0006280
Synonyms: Chronic pancreas inflammation
Parent terms: is a Pancreatitis

Genes with this phenotype in their diseases (6):
- GK (glycerol kinase): inborn glycerol kinase deficiency (OMIM:307030, 1/4)
- XPNPEP3 (X-prolyl aminopeptidase 3): nephronophthisis-like nephropathy 1 (OMIM:613159, 2/5)
- ASL (argininosuccinate lyase): Argininosuccinic aciduria (ORPHA:23, occasional)
- SLC37A4 (solute carrier family 37 member 4): glycogen storage disease Ib (OMIM:232240)
- PNPLA2 (patatin like domain 2, triacylglycerol lipase): Neutral lipid storage disease with myopathy (ORPHA:98908, occasional); neutral lipid storage myopathy (OMIM:610717, 1/3)
- SPINK1 (serine peptidase inhibitor Kazal type 1): Tropical Calcific Pancreatitis (OMIM:608189)
